Organism: Homo sapiens
Source: Enrichr library DisGeNET
Set type: genes associated with a disease
Resource: https://www.disgenet.org

Genes (66):
- IGHG3 (immunoglobulin heavy constant gamma 3 (G3m marker))
- TIMP3 (TIMP metallopeptidase inhibitor 3)
- BCR (BCR activator of RhoGEF and GTPase)
- IFNA1 (interferon alpha 1)
- CDK2 (cyclin dependent kinase 2)
- FCN2 (ficolin 2)
- RASSF1 (Ras association domain family member 1)
- SLCO6A1 (solute carrier organic anion transporter family member 6A1)
- GAPDH (glyceraldehyde-3-phosphate dehydrogenase)
- ARG1 (arginase 1)
- LGALS3 (galectin 3)
- SOD1 (superoxide dismutase 1)
- IL5 (interleukin 5)
- ERBB2 (erb-b2 receptor tyrosine kinase 2)
- RAB40B (RAB40B, member RAS oncogene family)
- IL17C (interleukin 17C)
- FBRS (fibrosin)
- MBL3P (mannose-binding lectin family member 3, pseudogene)
- IL10 (interleukin 10)
- RARA (retinoic acid receptor alpha)
- THBS2 (thrombospondin 2)
- TACR1 (tachykinin receptor 1)
- MIR223 (microRNA 223)
- CDKN2A (cyclin dependent kinase inhibitor 2A)
- NOS2 (nitric oxide synthase 2)
- IL13 (interleukin 13)
- TNFRSF18 (TNF receptor superfamily member 18)
- ST2 (suppression of tumorigenicity 2)
- COLEC11 (collectin subfamily member 11)
- PRDX1 (peroxiredoxin 1)
- CETP (cholesteryl ester transfer protein)
- PCNA (proliferating cell nuclear antigen)
- FCER2 (Fc epsilon receptor II)
- IFNA13 (interferon alpha 13)
- VEGFA (vascular endothelial growth factor A)
- RAD23B (RAD23 nucleotide excision repair protein B)
- MIR454 (microRNA 454)
- BCL2 (BCL2 apoptosis regulator)
- HDAC8 (histone deacetylase 8)
- HLA-DQB1 (major histocompatibility complex, class II, DQ beta 1)
- PDCD1 (programmed cell death 1)
- SST (somatostatin)
- THRB (thyroid hormone receptor beta)
- LYPD5 (LY6/PLAUR domain containing 5)
- IL22 (interleukin 22)
- IFNG (interferon gamma)
- MBL2 (mannose binding lectin 2)
- CXCR5 (C-X-C motif chemokine receptor 5)
- GSTM2 (glutathione S-transferase mu 2)
- TNF (tumor necrosis factor)
- EGFR (epidermal growth factor receptor)
- IL4I1 (interleukin 4 induced 1)
- F3 (coagulation factor III, tissue factor)
- TXN (thioredoxin)
- ICOS (inducible T cell costimulator)
- PRKG1 (protein kinase cGMP-dependent 1)
- MTA1 (metastasis associated 1)
- TP53 (tumor protein p53)
- GSTM1 (glutathione S-transferase mu 1)
- HLA-DRB1 (major histocompatibility complex, class II, DR beta 1)
- IL21 (interleukin 21)
- SPARC (secreted protein acidic and cysteine rich)
- TNFRSF1A (TNF receptor superfamily member 1A)
- GSTK1 (glutathione S-transferase kappa 1)
- APOE (apolipoprotein E)
- LILRB2 (leukocyte immunoglobulin like receptor B2)

Set: Schistosomiasis
